Organism: Homo sapiens
Source: Harmonizome dataset HPO Gene-Disease Associations
Set type: phenotype
Association: gene-phenotype associations by mapping disease genes to disease phenotypes
Measurement: association by data aggregation

Genes (99):
- AHI1 (Abelson helper integration site 1)
- ALX4 (ALX homeobox 4)
- AP1S2 (adaptor related protein complex 1 subunit sigma 2)
- ARID1A (AT-rich interaction domain 1A)
- ARID1B (AT-rich interaction domain 1B)
- ASXL1 (ASXL transcriptional regulator 1)
- ATP6V0A2 (ATPase H+ transporting V0 subunit a2)
- ATR (ATR checkpoint kinase)
- B3GALNT2 (beta-1,3-N-acetylgalactosaminyltransferase 2)
- B3GNT1
- B4GALT1 (beta-1,4-galactosyltransferase 1)
- B9D1 (B9 domain containing 1)
- B9D2 (B9 domain containing 2)
- BMP4 (bone morphogenetic protein 4)
- BUB1 (BUB1 mitotic checkpoint serine/threonine kinase)
- BUB1B (BUB1 mitotic checkpoint serine/threonine kinase B)
- BUB3 (BUB3 mitotic checkpoint protein)
- CC2D2A (coiled-coil and C2 domain containing 2A)
- CCDC22 (CCC complex scaffolding subunit CCDC22)
- CDKN1C (cyclin dependent kinase inhibitor 1C)
- CEP164 (centrosomal protein 164)
- CEP290 (centrosomal protein 290)
- CEP57 (centrosomal protein 57)
- CHD7 (chromodomain helicase DNA binding protein 7)
- COL4A1 (collagen type IV alpha 1 chain)
- CPLANE1 (ciliogenesis and planar polarity effector complex subunit 1)
- CRPPA (CDP-L-ribitol pyrophosphorylase A)
- DHCR7 (7-dehydrocholesterol reductase)
- DOK7 (docking protein 7)
- EBP (EBP cholestenol delta-isomerase)
- EPG5 (ectopic P-granules 5 autophagy tethering factor)
- EVC (EvC ciliary complex subunit 1)
- EVC2 (EvC ciliary complex subunit 2)
- FKRP (fukutin related protein)
- FKTN (fukutin)
- FLVCR2 (FLVCR choline and putative heme transporter 2)
- FOXC1 (forkhead box C1)
- FTO (FTO alpha-ketoglutarate dependent dioxygenase)
- GLI3 (GLI family zinc finger 3)
- GPC3 (glypican 3)
- GPC4 (glypican 4)
- GRM1 (glutamate metabotropic receptor 1)
- H19 (H19 imprinted maternally expressed transcript)
- HRAS (HRas proto-oncogene, GTPase)
- HYLS1 (HYLS1 centriolar and ciliogenesis associated)
- IFT172 (intraflagellar transport 172)
- INPP5E (inositol polyphosphate-5-phosphatase E)
- KCNQ1OT1 (KCNQ1 opposite strand/antisense transcript 1)
- KIF7 (kinesin family member 7)
- KRAS (KRas proto-oncogene, GTPase)
- L1CAM (L1 cell adhesion molecule)
- LAMA1 (laminin subunit alpha 1)
- LARGE1 (LARGE xylosyl- and glucuronyltransferase 1)
- MKS1 (MKS transition zone complex subunit 1)
- MPL (MPL proto-oncogene, thrombopoietin receptor)
- MVK (mevalonate kinase)
- NEK1 (NIMA related kinase 1)
- NPHP1 (nephrocystin 1)
- NPHP3 (nephrocystin 3)
- NRAS (NRAS proto-oncogene, GTPase)
- NSD1 (nuclear receptor binding SET domain protein 1)
- OFD1 (OFD1 centriole and centriolar satellite protein)
- PHGDH (phosphoglycerate dehydrogenase)
- PIEZO2 (piezo type mechanosensitive ion channel component 2)
- PLG (plasminogen)
- POMGNT1 (protein O-linked mannose N-acetylglucosaminyltransferase 1 (beta 1,2-))
- POMGNT2 (protein O-linked mannose N-acetylglucosaminyltransferase 2 (beta 1,4-))
- POMK (protein O-mannose kinase)
- POMT1 (protein O-mannosyltransferase 1)
- POMT2 (protein O-mannosyltransferase 2)
- PSAT1 (phosphoserine aminotransferase 1)
- RAPSN (receptor associated protein of the synapse)
- RBM10 (RNA binding motif protein 10)
- RNU4ATAC (RNA, U4atac small nuclear)
- RPE65 (retinoid isomerohydrolase RPE65)
- RPGRIP1 (RPGR interacting protein 1)
- RPGRIP1L (RPGRIP1 like)
- RXYLT1 (ribitol xylosyltransferase 1)
- SEMA3E (semaphorin 3E)
- SMARCA4 (SWI/SNF related BAF chromatin remodeling complex subunit ATPase 4)
- SMARCB1 (SWI/SNF related BAF chromatin remodeling complex subunit B1)
- SMARCE1 (SWI/SNF related BAF chromatin remodeling complex subunit E1)
- SOX11 (SRY-box transcription factor 11)
- SRD5A3 (steroid 5 alpha-reductase 3)
- TBC1D24 (TBC1 domain family member 24)
- TCTN1 (tectonic family member 1)
- TCTN2 (tectonic family member 2)
- TFAP2A (transcription factor AP-2 alpha)
- TMEM138 (transmembrane protein 138)
- TMEM216 (transmembrane protein 216)
- TMEM231 (transmembrane protein 231)
- TMEM237 (transmembrane protein 237)
- TMEM67 (transmembrane protein 67)
- TSEN34 (tRNA splicing endonuclease subunit 34)
- TUBA1A (tubulin alpha 1a)
- WASHC5 (WASH complex subunit 5)
- WDPCP (WD repeat containing planar cell polarity effector)
- WDR81 (WD repeat domain 81)
- ZNF423 (zinc finger protein 423)

Gene list: aplasia/hypoplasia of the cerebellar vermis
Absence or underdevelopment of the vermis of cerebellum. (Human Phenotype Ontology, HP_0006817)
Link: http://compbio.charite.de/hpoweb/showterm?id=HP:0006817
